TEAD2 (TEA domain transcription factor 2)
Homo sapiens, ChEA3 tissue library, pancreas

Content: genes co-expressed with the factor in samples of this tissue

Co-expressed genes (300):
TGIF2, CBX2, TSPAN6, MEX3A, COL4A6, NREP, MFAP2, AMOT, TMEM98, MACROH2A2, KDM5B, SPMIP5, COL26A1, HEPH, SMO, LYPD6B, DBN1, LIN28B, CLDN6, IGF2BP1, LYPD6, PCDHB2, SINHCAF, AMHR2, CDH2,
MARCKSL1, GATA6, PURG, COL4A5, KDM6A, NLGN4X, LIN28A, SSC4D, CD276, PAPSS1, FBN3, TMTC4, RNASEH1P1, GPR161, QPRT, RCN2, SBK1, TYRO3, PCDHGB4, APOE, SOX4, EFNA4, PLEKHA8, LAMA1, AC104131.1,
CNN3, FRAS1, TMSB15A, SEMA6A, CDH6, LRRN1, FLRT3, PTPRG, TMEM35A, FBLN1, RP11-350D17.3, FOXA1, RHOU, NIPSNAP1, SOX11, ADGRA3, FZD5, ISX, ADAMTS7, GYG2, LAPTM4B, GAL3ST3, CTD-2005D20.1, CDX2, GTF2IP4,
IGSF3, GATA4, CD24, SALL4, OTX2, ADH5, GPC3, CPXM1, ART5, TRIM24, EPHA6, FREM2, SP8, CAVIN4, UBTD2, HHEX, PLPPR3, GUCA1A, TBC1D16, PRTG, CCDC160, DPY19L3, C5, HYAL2, ZNF286A,
MDK, ACSS3, FLRT2, PXDN, DIPK2A, SH3PXD2B, CCDC8, FZD7, FIGNL2, PARD6G, ARID3B, SERPINH1, TMEFF1, IGLON5, CTPS2, ENC1, ADGRL3, FGFR2, SLC7A3, FZD2, SCUBE3, BDH2, F2, PCDHB5, PON2,
LDHB, GUCY1A2, PTN, HIC2, ZC4H2, CKAP4, CASK, ARSL, TUBB2B, DSC2, PABPC4L, GLDC, EMID1, ADAMTS16, SMTNL2, GRIP1, UGT3A1, IPO5P1, NR6A1, ROR2, MTTP, CLDN19, ENAH, CSRP2, RNASEH1P2,
LAMB1, TUBB4A, ADAMTS19, IDH1, HABP2, SLC2A3, UNC93A, ADGRL2, TRIM71, PLA2G12B, RNF122, NPY1R, SNCAIP, VWCE, MAGED4B, PLCD1, PRSS35, LYPD1, MSANTD3-TMEFF1, ANGPT2, GPC2, RAB11FIP4, PMEL, DDAH2, HTR1E,
NT5DC2, SYTL5, EXOC7, TLE1, TBX22, CGA, DCAF12L2, TRABD2B, P3H1, ZNF738, SMIM10L2A, OLFML3, ZNF532, KEL, PTPN5, CCNJ, LHFPL1, SERINC5, IGDCC3, ARID3A, WFIKKN1, MPZL1, ST8SIA2, JAG1, MLLT11,
CADM4, CPN1, CTNND2, EPHB4, NXPH2, SORD, PLS3, ZNF48, TUBB3, IDH2, NUAK1, SVOPL, DLL1, E2F5, BAMBI, ARL5B, EFS, CXADR, HUNK, CNTNAP4, CYP4X1, NMRK2, STK26, ANOS1, KLHDC8B,
SELENOP, HNRNPLL, VRTN, SULT1C4, IL17RD, PITX2, BMF, PRICKLE1, LRIG3, DCHS1, TIA1, KCNH5, ASAP3, VEZT, CRYM, AC090774.2, FREM1, AMBP, RP11-235G24.2, ARHGAP42, ARHGAP42P2, MEST, ZCCHC12, TET1, TRPC4,
RBM15B, CGN, ADAMTS9, SLC2A14, GPRC5C, BMP2, RBBP4, FARP1, NINL, MYCN, SLN, FAM171A1, CTXN1, HDAC2, TMEM200B, ZFP42, PLD1, DCPH1, PLCG1, NPPB, PGA5, LLGL1, CRACD, KLHL13, GPX8,
PDE9A, SPSB4, IVNS1ABP, ABCC6P1, KDM4A, FILIP1L, CCKBR, VGLL4, PRCP, APOA1, MYH10, CASP6, ZBTB39, ZNF74, TMEM47, KCTD16, RBFOX2, SLIT3, CRISPLD1, BCL7A, AASS, SPRING1, NPY5R, NNAT, TCF12
